# PMC4060771-170289.f1.pdf-236-SMAD1 SMAD1

Organism: Homo sapiens
Source: Enrichr library Rummagene transcription factors
Set type: gene sets mined from supplementary tables of open-access papers
Resource: https://rummagene.com/

Genes (47):
- SMARCA5 (SNF2 related chromatin remodeling ATPase 5)
- SMAP1 (small ArfGAP 1)
- SNX25 (sorting nexin 25)
- SMYD3 (SET and MYND domain containing 3)
- SNRPE (small nuclear ribonucleoprotein polypeptide E)
- SMN1 (survival of motor neuron 1, telomeric)
- SND1 (staphylococcal nuclease and tudor domain containing 1)
- SNX8 (sorting nexin 8)
- SNRPN (small nuclear ribonucleoprotein polypeptide N)
- PPP4R3B (protein phosphatase 4 regulatory subunit 3B)
- SRCIN1 (SRC kinase signaling inhibitor 1)
- SMYD1 (SET and MYND domain containing 1)
- SMAGP (small cell adhesion glycoprotein)
- SNRPB2 (small nuclear ribonucleoprotein polypeptide B2)
- SMARCE1 (SWI/SNF related BAF chromatin remodeling complex subunit E1)
- SMPD3 (sphingomyelin phosphodiesterase 3)
- SMU1 (SMU1 DNA replication regulator and spliceosomal factor)
- SMPD1 (sphingomyelin phosphodiesterase 1)
- MIEF1 (mitochondrial elongation factor 1)
- SNAP23 (synaptosome associated protein 23)
- SMARCA2 (SWI/SNF related BAF chromatin remodeling complex subunit ATPase 2)
- SMN2 (survival of motor neuron 2, centromeric)
- SMURF2 (SMAD specific E3 ubiquitin protein ligase 2)
- SMNDC1 (survival motor neuron domain containing 1)
- SNX4 (sorting nexin 4)
- SNX19 (sorting nexin 19)
- ARHGAP33 (Rho GTPase activating protein 33)
- SNAPC3 (small nuclear RNA activating complex polypeptide 3)
- SMG7 (SMG7 nonsense mediated mRNA decay factor)
- SMCHD1 (structural maintenance of chromosomes flexible hinge domain containing 1)
- KDM5D (lysine demethylase 5D)
- SNX5 (sorting nexin 5)
- SNN (stannin)
- SMO (smoothened, frizzled class receptor)
- SMARCA4 (SWI/SNF related BAF chromatin remodeling complex subunit ATPase 4)
- SMARCD3 (SWI/SNF related BAF chromatin remodeling complex subunit D3)
- SNRPA1 (small nuclear ribonucleoprotein polypeptide A')
- SMAD3 (SMAD family member 3)
- SNURF (SNRPN upstream open reading frame)
- SMURF1 (SMAD specific E3 ubiquitin protein ligase 1)
- SMAD5 (SMAD family member 5)
- SNX10 (sorting nexin 10)
- SNTB2 (syntrophin beta 2)
- SMAD7 (SMAD family member 7)
- SNRPF (small nuclear ribonucleoprotein polypeptide F)
- SMOX (spermine oxidase)
- SMC5 (structural maintenance of chromosomes 5)

Study: PMC4060771
